microRNA set: PAK2
Species: Homo sapiens
Database: miEAA, NPInter mature

microRNAs (66):
hsa-miR-1202, hsa-miR-1208, hsa-miR-1233-3p, hsa-miR-1253, hsa-miR-1297, hsa-miR-130b-3p, hsa-miR-136-3p, hsa-miR-137-3p, hsa-miR-140-3p, hsa-miR-144-3p, hsa-miR-146a-3p, hsa-miR-155-3p, hsa-miR-16-1-3p, hsa-miR-185-3p, hsa-miR-186-3p, hsa-miR-187-3p, hsa-miR-18b-3p, hsa-miR-193b-3p, hsa-miR-195-3p, hsa-miR-2114-3p, hsa-miR-216b-5p, hsa-miR-26a-2-3p, hsa-miR-26b-3p, hsa-miR-29b-1-5p, hsa-miR-301a-3p,
hsa-miR-301b-3p, hsa-miR-3065-3p, hsa-miR-3125, hsa-miR-3136-5p, hsa-miR-3148, hsa-miR-3185, hsa-miR-4251, hsa-miR-4287, hsa-miR-4306, hsa-miR-431-3p, hsa-miR-4465, hsa-miR-450b-3p, hsa-miR-484, hsa-miR-497-3p, hsa-miR-500a-3p, hsa-miR-509-3-5p, hsa-miR-521, hsa-miR-545-3p, hsa-miR-548a-5p, hsa-miR-548b-3p, hsa-miR-548c-3p, hsa-miR-548d-3p, hsa-miR-548g-3p, hsa-miR-548h-5p, hsa-miR-548i,
hsa-miR-548j-5p, hsa-miR-548n, hsa-miR-548u, hsa-miR-548v, hsa-miR-548w, hsa-miR-554, hsa-miR-559, hsa-miR-582-3p, hsa-miR-593-3p, hsa-miR-601, hsa-miR-605-5p, hsa-miR-664a-3p, hsa-miR-7-1-3p, hsa-miR-7-2-3p, hsa-miR-769-3p, hsa-miR-876-3p
